Organism: Homo sapiens
Source: Probes & Drugs

Targets (4):
- ESR1 (estrogen receptor 1): biochemical pActivity 5.04
- TGR: biochemical pActivity 4.4
- FFP: biochemical pActivity 4.1
- P4HB (prolyl 4-hydroxylase subunit beta): biochemical pActivity 4.8

Compound: Estriol 3-glucuronide (sodium salt)
